# autosomal dominant nonsyndromic deafness 90

Organism: Homo sapiens
Source: Alliance of Genome Resources disease annotations
Evidence codes: IAGP association of genotype and phenotype

An autosomal dominant nonsyndromic deafness that has material basis in heterozygous mutation in the MYO3A gene on chromosome 10p12.

Associated genes (1):
- MYO3A (myosin IIIA): implicated, IAGP

Identifier: DOID:0070607
Synonyms: Deafness, autosomal dominant 90; DFNA90; HEARING LOSS, AUTOSOMAL DOMINANT 90
Parent terms: is a autosomal dominant nonsyndromic deafness
